Organism: Homo sapiens
Source: miEAA, GO Annotations indirect mature

microRNAs (116):
- hsa-miR-7159-3p
- hsa-miR-100-3p
- hsa-miR-6720-5p
- hsa-miR-3187-5p
- hsa-miR-6777-3p
- hsa-miR-2276-5p
- hsa-miR-302b-5p
- hsa-miR-3911
- hsa-miR-1-3p
- hsa-miR-500b-3p
- hsa-miR-7703
- hsa-miR-6893-5p
- hsa-miR-7156-3p
- hsa-miR-6808-5p
- hsa-miR-6827-3p
- hsa-miR-155-5p
- hsa-miR-24-3p
- hsa-miR-7152-5p
- hsa-miR-1260a
- hsa-miR-875-3p
- hsa-miR-340-3p
- hsa-miR-653-5p
- hsa-miR-4252
- hsa-miR-498-5p
- hsa-miR-4496
- hsa-miR-711
- hsa-miR-4637
- hsa-miR-302d-5p
- hsa-miR-3929
- hsa-miR-7114-3p
- hsa-miR-488-3p
- hsa-miR-6892-3p
- hsa-miR-1827
- hsa-miR-6860
- hsa-miR-6849-3p
- hsa-miR-18a-3p
- hsa-miR-1299
- hsa-miR-4445-3p
- hsa-miR-548al
- hsa-miR-1292-3p
- hsa-miR-193a-5p
- hsa-miR-192-5p
- hsa-miR-510-3p
- hsa-miR-532-3p
- hsa-miR-371a-5p
- hsa-miR-4793-3p
- hsa-miR-373-5p
- hsa-miR-6833-3p
- hsa-miR-3613-3p
- hsa-miR-4658
- hsa-miR-612
- hsa-miR-548aa
- hsa-miR-7160-5p
- hsa-miR-6128
- hsa-miR-520g-3p
- hsa-miR-5003-5p
- hsa-miR-8485
- hsa-miR-212-3p
- hsa-miR-1224-3p
- hsa-miR-372-5p
- hsa-miR-335-5p
- hsa-miR-6512-3p
- hsa-miR-508-5p
- hsa-miR-5189-5p
- hsa-miR-1260b
- hsa-miR-4301
- hsa-miR-205-5p
- hsa-miR-130b-5p
- hsa-miR-4649-3p
- hsa-miR-191-5p
- hsa-miR-4768-5p
- hsa-miR-6884-5p
- hsa-miR-196a-3p
- hsa-miR-485-5p
- hsa-miR-15a-5p
- hsa-miR-484
- hsa-miR-3156-3p
- hsa-miR-616-5p
- hsa-miR-939-3p
- hsa-miR-5006-5p
- hsa-miR-665
- hsa-miR-940
- hsa-miR-520h
- hsa-miR-3685
- hsa-miR-595
- hsa-miR-155-3p
- hsa-miR-371b-5p
- hsa-miR-1285-3p
- hsa-miR-4694-3p
- hsa-miR-6790-5p
- hsa-miR-4755-3p
- hsa-miR-139-5p
- hsa-miR-766-3p
- hsa-miR-548t-3p
- hsa-miR-99a-5p
- hsa-miR-4753-3p
- hsa-miR-1266-3p
- hsa-miR-92a-3p
- hsa-miR-891b
- hsa-miR-4796-3p
- hsa-miR-1180-5p
- hsa-miR-27b-3p
- hsa-miR-661
- hsa-miR-5093
- hsa-miR-877-3p
- hsa-miR-642a-5p
- hsa-miR-124-3p
- hsa-miR-376c-3p
- hsa-miR-548ap-3p
- hsa-miR-1236-3p
- hsa-miR-4478
- hsa-miR-215-5p
- hsa-miR-16-5p
- hsa-miR-181a-2-3p
- hsa-miR-570-3p
- hsa-miR-4722-5p

microRNA set: tissue development (GO:0009888)
